Organism: Gallus gallus
Source: miEAA, miRBase Cluster precursor

microRNAs (2):
gga-mir-30a, gga-mir-30c-2

microRNA set: chr3 82629084 82653769
